Renal dysplasia
Homo sapiens, Human Phenotype Ontology gene annotations

The presence of developmental dysplasia of the kidney.

Identifier: HP:0000110
Synonyms: Dysplastic kidneys; Renal adysplasia
Parent terms: is a Abnormal renal morphology
Child terms with annotated genes: Unilateral renal dysplasia (2); Bilateral renal dysplasia (3)

Genes with this phenotype in their diseases (75):
- AMMECR1 (AMMECR nuclear protein 1): midface hypoplasia, hearing impairment, elliptocytosis, and nephrocalcinosis (OMIM:300990, 1/2)
- ARX (aristaless related homeobox): corpus callosum agenesis-abnormal genitalia syndrome (OMIM:300004); Corpus callosum agenesis-abnormal genitalia syndrome (ORPHA:2508, occasional); Early infantile developmental and epileptic encephalopathy (ORPHA:1934, very rare)
- BICC1 (BicC family RNA binding protein 1): renal dysplasia, cystic, susceptibility to (OMIM:601331)
- BNC2 (basonuclin zinc finger protein 2): Posterior urethral valve (ORPHA:93110, occasional)
- CACNA1E (calcium voltage-gated channel subunit alpha1 E): Early infantile developmental and epileptic encephalopathy (ORPHA:1934, very rare)
- CASK (calcium/calmodulin dependent serine protein kinase): Early infantile developmental and epileptic encephalopathy (ORPHA:1934, very rare)
- CDKL5 (cyclin dependent kinase like 5): Early infantile developmental and epileptic encephalopathy (ORPHA:1934, very rare)
- CEP55 (centrosomal protein 55): multinucleated neurons-anhydramnios-renal dysplasia-cerebellar hypoplasia-hydranencephaly syndrome (OMIM:236500, 11/11)
- COQ7 (coenzyme Q7, hydroxylase): primary coenzyme Q10 deficiency 8 (OMIM:616733)
- CPLANE1 (ciliogenesis and planar polarity effector complex subunit 1): orofaciodigital syndrome type 6 (OMIM:277170)
- CPT2 (carnitine palmitoyltransferase 2): carnitine palmitoyl transferase II deficiency, neonatal form (OMIM:608836, 1/2)
- CSPP1 (centrosome and spindle pole associated protein 1): Joubert syndrome with Jeune asphyxiating thoracic dystrophy (ORPHA:397715, occasional)
- DMXL2 (Dmx like 2): Early infantile developmental and epileptic encephalopathy (ORPHA:1934, very rare)
- DYNC2H1 (dynein cytoplasmic 2 heavy chain 1): asphyxiating thoracic dystrophy 3 (OMIM:613091)
- EYA1 (EYA transcriptional coactivator and phosphatase 1): branchiootorenal syndrome 1 (OMIM:113650, 1/13)
- FIBP (FGF1 intracellular binding protein): tall stature-intellectual disability-renal anomalies syndrome (OMIM:617107, occasional)
- FKRP (fukutin related protein): muscular dystrophy-dystroglycanopathy (congenital with brain and eye anomalies), type A1 (OMIM:236670)
- FKTN (fukutin): muscular dystrophy-dystroglycanopathy (congenital with brain and eye anomalies), type A1 (OMIM:236670)
- GATA3 (GATA binding protein 3): hypoparathyroidism-deafness-renal disease syndrome (OMIM:146255); Hypoparathyroidism-sensorineural deafness-renal disease syndrome (ORPHA:2237, obligate)
- GLI3 (GLI family zinc finger 3): Pallister-Hall syndrome (ORPHA:672, frequent); Pallister-Hall syndrome (OMIM:146510)
- GNAO1 (G protein subunit alpha o1): Early infantile developmental and epileptic encephalopathy (ORPHA:1934, very rare)
- GRB10 (growth factor receptor bound protein 10): Silver-Russell syndrome due to maternal uniparental disomy of chromosome 7 (ORPHA:96182, very rare)
- GREB1L (GREB1 like retinoic acid receptor coactivator): renal hypodysplasia/aplasia 3 (OMIM:617805)
- GRIN1 (glutamate ionotropic receptor NMDA type subunit 1): Early infantile developmental and epileptic encephalopathy (ORPHA:1934, very rare)
- GRM7 (glutamate metabotropic receptor 7): Early infantile developmental and epileptic encephalopathy (ORPHA:1934, very rare)
- HNF1B (HNF1 homeobox B): Mayer-Rokitansky-Küster-Hauser syndrome type 2 (ORPHA:2578, very frequent)
- IFT140 (intraflagellar transport 140): short-rib thoracic dysplasia 9 with or without polydactyly (OMIM:266920)
- INTS1 (integrator complex subunit 1): neurodevelopmental disorder with cataracts, poor growth, and dysmorphic facies (OMIM:618571, 1/3)
- ITGA6 (integrin subunit alpha 6): Junctional epidermolysis bullosa with pyloric atresia (ORPHA:79403, frequent)
- ITGA8 (integrin subunit alpha 8): renal hypodysplasia/aplasia 1 (OMIM:191830)
- ITGB4 (integrin subunit beta 4): Epidermolysis bullosa simplex with pyloric atresia (ORPHA:158684, occasional); Junctional epidermolysis bullosa with pyloric atresia (ORPHA:79403, frequent)
- JAG1 (jagged canonical Notch ligand 1): Alagille syndrome due to a JAG1 point mutation (OMIM:118450, 43/187)
- KCNA1 (potassium voltage-gated channel subfamily A member 1): Early infantile developmental and epileptic encephalopathy (ORPHA:1934, very rare)
- KIAA0586 (KIAA0586): Joubert syndrome with Jeune asphyxiating thoracic dystrophy (ORPHA:397715, occasional)
- LARGE1 (LARGE xylosyl- and glucuronyltransferase 1): muscular dystrophy-dystroglycanopathy (congenital with brain and eye anomalies), type A1 (OMIM:236670)
- LGI1 (leucine rich glioma inactivated 1): Early infantile developmental and epileptic encephalopathy (ORPHA:1934, very rare)
- MBTPS2 (membrane bound transcription factor peptidase, site 2): IFAP syndrome 1, with or without BRESHECK syndrome (OMIM:308205); BRESEK syndrome (ORPHA:85284, frequent)
- MED16 (mediator complex subunit 16): Guillouet-Gordon syndrome (OMIM:621220, 1/1)
- MYCN (MYCN proto-oncogene, bHLH transcription factor): Feingold syndrome type 1 (ORPHA:391641, occasional)
- NEK8 (NIMA related kinase 8): Renal-hepatic-pancreatic dysplasia (ORPHA:294415, very frequent)
- NEUROD2 (neuronal differentiation 2): Early infantile developmental and epileptic encephalopathy (ORPHA:1934, very rare)
- NPHP3 (nephrocystin 3): Renal-Hepatic-Pancreatic Dysplasia 1 (OMIM:208540); Renal-hepatic-pancreatic dysplasia (ORPHA:294415, very frequent); NPHP3-related Meckel-like syndrome (ORPHA:3032, very frequent)
- PAX2 (paired box 2): Renal coloboma syndrome (ORPHA:1475, frequent)
- PBX1 (PBX homeobox 1): congenital anomalies of kidney and urinary tract syndrome with or without hearing loss, abnormal ears, or developmental delay (OMIM:617641)
- PIEZO2 (piezo type mechanosensitive ion channel component 2): Marden-Walker syndrome (ORPHA:2461, occasional)
- PIGN (phosphatidylinositol glycan anchor biosynthesis class N): multiple congenital anomalies-hypotonia-seizures syndrome 1 (OMIM:614080)
- PIGP (phosphatidylinositol glycan anchor biosynthesis class P): Early infantile developmental and epileptic encephalopathy (ORPHA:1934, very rare)
- PIGQ (phosphatidylinositol glycan anchor biosynthesis class Q): Early infantile developmental and epileptic encephalopathy (ORPHA:1934, very rare)
- PIGT (phosphatidylinositol glycan anchor biosynthesis class T): Intellectual disability-seizures-hypophosphatasia-ophthalmic-skeletal anomalies syndrome (ORPHA:369837, occasional)
- PLEC (plectin): Epidermolysis bullosa simplex with pyloric atresia (ORPHA:158684, occasional)
- PLVAP (plasmalemma vesicle associated protein): diarrhea 10, protein-losing enteropathy type (OMIM:618183, 1/1)
- PNKP (polynucleotide kinase 3'-phosphatase): Early infantile developmental and epileptic encephalopathy (ORPHA:1934, very rare)
- POMT1 (protein O-mannosyltransferase 1): muscular dystrophy-dystroglycanopathy (congenital with brain and eye anomalies), type A1 (OMIM:236670)
- POMT2 (protein O-mannosyltransferase 2): muscular dystrophy-dystroglycanopathy (congenital with brain and eye anomalies), type A1 (OMIM:236670)
- RHOBTB2 (Rho related BTB domain containing 2): Early infantile developmental and epileptic encephalopathy (ORPHA:1934, very rare)
- RMND1 (required for meiotic nuclear division 1 homolog): combined oxidative phosphorylation defect type 11 (OMIM:614922)
- SALL1 (spalt like transcription factor 1): Townes-Brocks syndrome 1 (OMIM:107480)
- SCN1B (sodium voltage-gated channel beta subunit 1): Early infantile developmental and epileptic encephalopathy (ORPHA:1934, very rare)
- SCN2A (sodium voltage-gated channel alpha subunit 2): Early infantile developmental and epileptic encephalopathy (ORPHA:1934, very rare)
- SDCCAG8 (SHH signaling and ciliogenesis regulator SDCCAG8): Bardet-Biedl syndrome 16 (OMIM:615993)
- SEC61A1 (SEC61 translocon subunit alpha 1): hyperuricemic nephropathy, familial juvenile type 4 (OMIM:617056, 1/1)
- SIK1 (salt inducible kinase 1): Early infantile developmental and epileptic encephalopathy (ORPHA:1934, very rare)
- SIX1 (SIX homeobox 1): branchiootorenal syndrome 1 (OMIM:113650, 1/13)
- SIX5 (SIX homeobox 5): branchiootorenal syndrome 2 (OMIM:610896, 2/4)
- SLC25A22 (solute carrier family 25 member 22): Early infantile developmental and epileptic encephalopathy (ORPHA:1934, very rare)
- SLC32A1 (solute carrier family 32 member 1): Early infantile developmental and epileptic encephalopathy (ORPHA:1934, very rare)
- SMO (smoothened, frizzled class receptor): congenital hypothalamic hamartoma syndrome (OMIM:241800)
- TBX1 (T-box transcription factor 1): DiGeorge syndrome (OMIM:188400)
- TBX18 (T-box transcription factor 18): congenital anomalies of kidney and urinary tract 2 (OMIM:143400, 1/12)
- TP63 (tumor protein p63): ectrodactyly, ectodermal dysplasia, and cleft lip-palate syndrome 3 (OMIM:604292)
- TRIM8 (tripartite motif containing 8): Early infantile developmental and epileptic encephalopathy (ORPHA:1934, very rare)
- TTC8 (tetratricopeptide repeat domain 8): Bardet-Biedl syndrome 8 (OMIM:615985, occasional)
- USP9X (ubiquitin specific peptidase 9 X-linked): X-linked female restricted facial dysmorphism-short stature-choanal atresia-intellectual disability (ORPHA:480880, occasional); intellectual developmental disorder, X-linked 99, syndromic, female-restricted (OMIM:300968)
- WNT4 (Wnt family member 4): Mayer-Rokitansky-Küster-Hauser syndrome type 2 (ORPHA:2578, very frequent)
- ZNF148 (zinc finger protein 148): global developmental delay, absent or hypoplastic corpus callosum, and dysmorphic facies (OMIM:617260, 2/3)

Genes in whose patients this phenotype was looked for and not seen (2):
- KDM6A (lysine demethylase 6A): Kabuki syndrome 1 (OMIM:147920, 0/4)
- KMT2D (lysine methyltransferase 2D): Kabuki syndrome 1 (OMIM:147920, 0/4)

Further genes annotated to more specific terms (3):
FBXO22, SON, ZNF699
